# Abnormal Liver Development MP:0000596

Organism: Mus musculus
Source: Enrichr library MGI Mammalian Phenotype Level 4 2024
Set type: genes associated with a phenotype
Resource: http://www.informatics.jax.org/

Genes (40):
Ncoa6 Shh Enkur Samd1 Wt1 Ubc Fgfr2 Hlx Icmt Met Esrp2 Rapgef2 Cdk13 Mycn Cbfb Med1 Myb Xbp1 Map2k4 Pbx1 Pdx1 Tgfbr3 Ptk2 Hhex Adar
Slc20a1 Prox1 Arf6 Sox17 Dennd1a Lig1 Pknox1 Ptpn12 Kmt2a Klf6 Jun Pkd2 Pkhd1 Msx1 Mbtd1
